GO term: lung goblet cell differentiation
Species: Mus musculus
Database: Gene Ontology annotations
Description: The process in which a relatively unspecialized cell acquires specialized features of a lung goblet cell. A goblet cell is a cell of the epithelial lining that produces and secretes mucins.
Identifier: GO:0060480
Synonyms: pulmonary goblet cell differentiation
Parent terms: is a lung secretory cell differentiation; part of lobar bronchus epithelium development
Aspect: biological process
Evidence codes: IDA direct assay; IMP mutant phenotype

Genes annotated directly (4):
- Agr2 (anterior gradient 2): acts upstream of or within, IDA PMID:22675208
- Cmtm6 (CKLF-like MARVEL transmembrane domain containing 6): acts upstream of or within, IMP PMID:38165704
- Hoxa5 (homeobox A5): acts upstream of or within, IMP (occurs in bronchus; results in acquisition of features of goblet cell) PMID:17003488
- Spdef (SAM pointed domain containing ets transcription factor): acts upstream of or within, IDA (occurs in lung epithelium; results in acquisition of features of goblet cell) PMID:17347682
